Organism: Homo sapiens
Source: ChEA3 tissue library, prostate
Content: genes co-expressed with the factor in samples of this tissue

Co-expressed genes (299):
HOXC5, HOXC6, OGDHL, TRIM42, RCOR2, MUCL1, ISM2, DPYSL5, HMX2, RPS4Y2, CT45A3, NOXO1, DAZ2, OLIG1, POU2AF2, ANO2, IGHV5-78, SALL2, BMX, PSD2, HMX3, PIK3R5, HEPACAM2, CALML4, CORO2B,
USP41P, LRRC10B, RGS21, LIN28B, SMTNL2, LINGO1, MATK, COL9A3, POU2F3, DMRTB1, CHAT, GNG13, OR13A1, SPIB, CEMP1, CT45A1, H1-9P, RGS13, IL17RB, TUBB2B, IRAG2, ACP5, OLIG2, TMPRSS5, SLC18A3,
GUCA1A, DAZ1, MMP11, SOX8, MFNG, RP11-330H6.5, PLCB2, AVIL, SRCIN1, ZNF821, DGKI, LRRC56, ARNT2, RP11-834C11.12, ALPK3, KCNB2, TRPM5, PLEKHB1, ARHGAP4, KCNJ4, PRSS29P, RSPO4, ATP2A3, CENPV, KCNJ11,
LZTS1, TAMALIN, TLX3, MYCN, DECR2, RP11-529A4.12, KCNH3, PHB1P13, APOBEC1, ALKAL1, OR51A9P, RP11-673D15.8, TTC41P, GNAT3, SLITRK2, PLEKHJ1, BIK, CNR1, TEX22, CLYBL, GFI1B, RP11-710M11.1, RP11-263K4.1, RINL, APH1B,
RP11-511H9.3, SH2D6, LRRC74A, AVPR2, GRIK2, FOLH1, NRTN, AC124312.1, MMP9, DRD5P2, CNPY1, DRD5P1, CARMIL3, RP11-123C21.3, RP11-266L9.6, DRD5, TAS2R31, SCML2P2, RPL32P26, BTG1P1, HCK, ZNF263, TTYH1, GSE1, TSPAN12,
MIR9-1HG, TAS2R19, NXPH4, MMP21, DHRS4L1, MYBPC2, HLA-DPB2, HOXC11, IGFALS, CTD-2540L5.9, RP11-123C21.2, INSM1, NCF4, HTR3E, RP11-69H7.4, C16orf96, RBM38, NKAIN1P1, RBBP8NL, ASB9P1, HNRNPA1P5, PDCL2, APBA2, NUDT16L1, CH17-13I23.2,
PLA2G4A, MEX3B, MTERF2, HMGB1P14, RP11-210N13.1, SLC35E1P1, DSCAML1, TMPRSS6, RP11-712B9.6, HOXC10, CSK, CENPUP2, CTD-2017C7.3, RPS23P6, CASKIN1, TSPAN11, NMU, NDUFB11P1, CNIH2, ALOX5, RP11-295D4.7, GPR84, RP11-118B18.3, RP11-680L20.1, RPL21P5,
IGHVII-74-1, SNRPGP18, PPIAP6, RPS3AP42, CYCSP2, RP11-340C20.3, RPS20P33, RP11-562A8.1, SESN1, RP11-145A3.4, FAN1, CTAGE3P, NANOGP8, EGLN3P1, RP11-278C7.1, SMARCE1, AC136896.2, RP11-19J5.1, FAM186B, RP11-673D15.9, MTND5P33, RPL7AP2, TTLL13, RP11-75L1.2, KRT19P2,
SIX6, RBMS2P1, SNRPGP14, RP11-1006G14.5, CCNP, B4GALNT4, TRIM68, RP11-46I1.2, CLEC4A, RPSAP51, C7orf33, RP11-474L23.3, WBP1LP7, DTX1, ADAMTS7P3, DHRS13, UMOD, RP11-211A18.2, PRKD1, TRAJ26, AGRP, NACA, OR11H4, MRPL57P8, C1QTNF4,
TRIM53AP, CD163L1, RP11-185O21.1, CALML5, RP11-788M5.3, KRR1P1, FADS2B, TSPAN32, CORO7, RP11-86K22.1, DNAI2, ENO3, TLE3, HMGB3P4, PEBP1, TRAV19, CLBA1, RAB6B, RPL21P136, RP11-54J7.2, TAS2R15P, EXOC3L1, HNRNPA1P45, PRB4, RP11-1012A1.10,
RP11-579D7.8, RP11-349G13.3, TMEM108, TRAV4, UBL5P4, DHRS4L2, SLIT1, RP11-59H7.1, PDE2A, MMP13, SESN3, ROGDI, TRAJ29, SNRPF, PCNPP1, GZMH, OVOL3, TPSG1, CNTN6, RP11-351N4.4, ACTG1P22, TAS2R50, RAB11FIP4, DNAI7, RP11-364B14.3,
SERF1B, RP11-393I23.3, KRT19P4, FOXN4, RP11-350D17.3, CACNA2D4, ZFHX2, UQCC6, RP11-611O2.6, ARF1P2, PAWRP1, RP11-388E23.3, NDUFB8P1, ZNF764, TRAJ22, RP11-212D19.5, RP11-1006G14.3, TECTA, PRH2, TRAPPC6A, RP1-196A12.1, RP11-747E23.1, RPL21P109, EIF5A2P1

Transcription factor: HOXC4 (homeobox C4)
